Organism: Saccharomyces cerevisiae S288C
Source: Gene Ontology annotations
Aspect: biological process
Evidence codes: IMP mutant phenotype

Genes annotated directly (1):
- TUB4 (gamma-tubulin): involved in, IMP PMID:8707828

GO term: microtubule nucleation by spindle pole body
The 'de novo' formation of a microtubule, mediated by the spindle pole body.
Identifier: GO:0051417
Synonyms: microtubule nucleation by SPB; SPB-mediated microtubule nucleation; spindle pole body-mediated microtubule nucleation
Parent terms: is a microtubule nucleation by microtubule organizing center
